receptor internalization
Homo sapiens, Gene Ontology annotations

A receptor-mediated endocytosis process that results in the movement of receptors from the plasma membrane to the inside of the cell. The process begins when cell surface receptors are monoubiquitinated following ligand-induced activation. Receptors are subsequently taken up into endocytic vesicles from where they are either targeted to the lysosome or vacuole for degradation or recycled back to the plasma membrane.

Identifier: GO:0031623
Parent terms: is a receptor-mediated endocytosis
Child terms with annotated genes: G protein-coupled receptor internalization (9); regulation of signal transduction by receptor internalization (1); insulin receptor internalization (3); neurotransmitter receptor internalization (9)
Aspect: biological process
Evidence codes: IBA biological aspect of ancestor; IDA direct assay; IEA electronic annotation; IGI genetic interaction; IMP mutant phenotype; ISS sequence or structural similarity; TAS traceable author statement

Genes annotated directly (40):
- ACKR3 (atypical chemokine receptor 3): involved in, IMP PMID:22300987; IMP PMID:22457824
- ADM (adrenomedullin): involved in, IDA (has input RAMP3) PMID:10882736; IDA PMID:15613468; IDA PMID:20074556
- AP2M1 (adaptor related protein complex 2 subunit mu 1): involved in, IMP (has input TF; has input EGF) PMID:25898166; IEA
- ARRB2 (arrestin beta 2): involved in, IDA PMID:12958365
- CALCA (calcitonin related polypeptide alpha): involved in, IDA (has input RAMP3) PMID:10882736
- CALCRL (calcitonin receptor like receptor): involved in, IDA PMID:10882736; IDA PMID:20074556
- CAV1 (caveolin 1): involved in, IMP (part of canonical Wnt signaling pathway) PMID:16890161; IDA PMID:25893292
- CLTC (clathrin heavy chain): involved in, IMP PMID:14985334
- CXCL8 (C-X-C motif chemokine ligand 8): involved in, IDA (has input CCR1; has input CXCR1; has input CXCR2) PMID:10734056
- CXCR1 (C-X-C motif chemokine receptor 1): involved in, IDA (has input CCR1) PMID:10734056; IEA
- CXCR2 (C-X-C motif chemokine receptor 2): involved in, IDA (has input CCR1) PMID:10734056; IEA
- DNM2 (dynamin 2): involved in, IMP PMID:14985334; IBA
- ENTREP1 (endosomal transmembrane epsin interactor 1): acts upstream of, IMP PMID:34927784
- GHR (growth hormone receptor): involved in, IDA PMID:9360546
- GRB2 (growth factor receptor bound protein 2): involved in, IMP PMID:14985334
- GRIA1 (glutamate ionotropic receptor AMPA type subunit 1): involved in, IEA
- GRK2 (G protein-coupled receptor kinase 2): involved in, IDA PMID:20074556; IEA
- GRK3 (G protein-coupled receptor kinase 3): involved in, IDA PMID:20074556; IEA
- GRK4 (G protein-coupled receptor kinase 4): involved in, IDA PMID:20074556
- HGS (hepatocyte growth factor-regulated tyrosine kinase substrate): involved in, IBA
- ITCH (itchy E3 ubiquitin protein ligase): involved in, IMP PMID:34927784
- ITGB2 (integrin subunit beta 2): involved in, ISS
- LDLRAP1 (low density lipoprotein receptor adaptor protein 1): involved in, IMP PMID:15166224
- LILRB1 (leukocyte immunoglobulin like receptor B1): involved in, TAS PMID:17869268
- LILRB4 (leukocyte immunoglobulin like receptor B4): involved in, IMP (occurs in monocyte) PMID:9151699
- LRP1 (LDL receptor related protein 1): involved in, TAS (has input PRNP) PMID:22293988; IDA PMID:26005850
- NEDD4 (NEDD4 E3 ubiquitin protein ligase): involved in, IDA PMID:18544533; IBA
- NEDD4L (NEDD4 like E3 ubiquitin protein ligase): involved in, IBA
- PICALM (phosphatidylinositol binding clathrin assembly protein): involved in, IMP PMID:14985334; IMP (has input TF; has input EGF) PMID:25898166
- RAB31 (RAB31, member RAS oncogene family): involved in, IMP PMID:19725050
- RAB5A (RAB5A, member RAS oncogene family): involved in, IMP (part of canonical Wnt signaling pathway) PMID:16890161
- RALA (RAS like proto-oncogene A): involved in, IGI with RALB (part of positive regulation of epidermal growth factor receptor signaling pathway) PMID:34096503; IEA
- RALB (RAS like proto-oncogene B): involved in, IGI with RALA (part of positive regulation of epidermal growth factor receptor signaling pathway) PMID:34096503; IEA
- RAMP1 (receptor activity modifying protein 1): involved in, IDA PMID:10882736; IDA PMID:15613468; IBA
- RAMP2 (receptor activity modifying protein 2): involved in, IDA PMID:10882736; IDA PMID:15613468; IDA (has input CALCRL) PMID:20074556; IBA
- RAMP3 (receptor activity modifying protein 3): involved in, IDA PMID:10882736; IDA PMID:15613468; IBA
- SCYL2 (SCY1 like pseudokinase 2): involved in, IDA (causally upstream of negative regulation of canonical Wnt signaling pathway) PMID:19643732
- SNCA (synuclein alpha): involved in, IDA PMID:18980610
- SNX1 (sorting nexin 1): involved in, IMP PMID:20070609
- TFRC (transferrin receptor): involved in, IDA PMID:26642240

Genes annotated directly: involved in, ISS; IEA (6):
- CD36 (CD36 molecule (CD36 blood group))
- CD81 (CD81 molecule)
- CD9 (CD9 molecule)
- FCER1G (Fc epsilon receptor Ig)
- ITGB1 (integrin subunit beta 1)
- SYK (spleen associated tyrosine kinase)

Shown not to apply (1):
- GHR : involved in, IDA PMID:9360546

Complexes and other annotated entities (1):
- Prolow-density lipoprotein receptor-related protein 1 complex: involved in, IDA PMID:26005850

Further genes annotated to more specific terms (17):
AP3M1, MYO6, ARR3, AP2A1, CALY, AP2B1, SAG, GTF2H2, AP2A2, ARRB1, DRD2, CEACAM1, EPS15, CAV3, DRD3, AP2S1, LMBRD1
